Gene list: neuron fate specification (GO:0048665)
Species: Caenorhabditis elegans
Database: WormEnrichr library GO Biological Process GeneRIF
Set type: genes linked to the term through PubMed papers that mention both

Genes (22):
- bar-1 (Beta-catenin/armadillo-related protein 1)
- cam-1 (Tyrosine-protein kinase receptor cam-1)
- ceh-14 (LIM/homeobox protein ceh-14)
- ceh-20 (Homeobox protein ceh-20)
- ceh-30 (Homeobox protein ceh-30)
- che-1 (C2H2-type domain-containing protein;Transcription factor che-1)
- egl-46 (Transcription factor egl-46)
- egl-5 (Homeobox protein egl-5)
- glp-1 (glp-1/Notch intracellular domain)
- ham-1 (Stork-head box protein ham-1)
- hlh-17 (Helix-loop-helix protein 17)
- lin-12 (lin-12/Notch intracellular domain)
- lin-18 (Inactive tyrosine-protein kinase RYK)
- mir-61 (ncRNA)
- mls-2 (Homeobox protein mls-2)
- mom-5 (Protein mom-5)
- nfyb-1 (Nuclear transcription factor Y subunit nfyb-1)
- nfyc-1 (Nuclear transcription factor Y subunit nfyc-1)
- plr-1 (putative E3 ubiquitin-protein ligase plr-1)
- tbx-2 (T-box protein 2)
- ttx-1 (Homeobox protein ttx-1)
- unc-37 (Transcription factor unc-37)
